RANBP1 (Homo sapiens): relations recorded in curated interaction databases

RANBP1 interacts with ACTR2 (BioGRID) [PMID 35271311]; AGRN (BioGRID) [PMID 29872149]; AIMP2 (BioGRID) [PMID 35546148]; ALDH1B1 (BioGRID) [PMID 35831314]; AP1B1 (BioGRID) [PMID 35831314]; ARHGAP24 (BioGRID) [PMID 32203420]; ARMCX3 (BioGRID) [PMID 35271311]; ARNT (BioGRID) [PMID 27684187]; ATP6V1D (BioGRID) [PMID 26344197]; ATXN3 (BioGRID) [PMID 30455355]; BAG1 (BioGRID) [PMID 34428256]; BAP1 (BioGRID) [PMID 35446349]; BIRC3 (BioGRID) [PMID 30948266]; BTF3 (BioGRID) [PMID 33644029]; CD93 (BIND/HPRD) [PMID 15459234]; CDH1 (BioGRID) [PMID 25468996]; CDK7 (BioGRID) [PMID 36042349]; CEP63 (IntAct) [PMID 35709258]; CFTR (IntAct/BioGRID) [PMID 17110338, 26618866, 36012204]; CHMP4A (BioGRID) [PMID 22863883]; CIAPIN1 (BioGRID) [PMID 26344197]; CIT (BioGRID) [PMID 31586073]; CTNNA1 (BioGRID) [PMID 35271311]; CTNNB1 (BioGRID) [PMID 35271311]; CUL3 (BioGRID) [PMID 35563538].
RANBP1 interacts with CUL4A (BioGRID) [PMID 35831314]; DCK (BioGRID) [PMID 22863883]; DDI2 (BioGRID) [PMID 27114451]; DDRGK1 (BioGRID) [PMID 32807901]; DLST (IntAct/BioGRID) [PMID 29128334]; DNM1L (IntAct/BioGRID) [PMID 29128334]; DUX4 (BioGRID) [PMID 26816005]; EEA1 (BioGRID) [PMID 35271311]; EEF1E1 (BioGRID) [PMID 35831314]; EGFR (BioGRID) [PMID 23956138]; EGLN3 (BioGRID) [PMID 26972000]; EIF1B (IntAct) [PMID 17353931]; ELAVL1 (BioGRID) [PMID 19322201]; EMC1 (BioGRID) [PMID 27342126]; EPB41 (IntAct) [PMID 17353931]; EWSR1 (BioGRID) [PMID 24999758]; EZH2 (BioGRID) [PMID 36517590]; FBXW7 (BioGRID) [PMID 29346117]; FDPS (BioGRID) [PMID 35271311]; FEZ2 (BioGRID) [PMID 35271311]; FLOT1 (BioGRID) [PMID 35271311]; FN1 (BioGRID) [PMID 19738201]; FTSJ1 (IntAct) [PMID 17353931]; G3BP1 (BioGRID) [PMID 26777405]; G6PD (BioGRID) [PMID 35831314].
RANBP1 interacts with GH1 (IntAct) [PMID 17353931]; GOLPH3 (BioGRID) [PMID 26344197]; HERC5 (BioGRID) [PMID 24693865]; HIRA (BioGRID) [PMID 35271311]; HLA-B (IntAct) [PMID 17353931]; HNF1A (BioGRID) [PMID 18160415]; HNRNPC (BioGRID) [PMID 35831314]; HNRNPH1 (BioGRID) [PMID 26760575]; HOXA10 (BioGRID) [PMID 35271311]; HSPA1A (BioGRID) [PMID 32687490]; HSPA1B (BioGRID) [PMID 32687490]; HSPA5 (BioGRID) [PMID 35831314]; HSPA7 (BioGRID) [PMID 32687490]; HSPA8 (BioGRID) [PMID 32687490]; HTT (IntAct/BioGRID) [PMID 25959826]; IDH1 (BioGRID) [PMID 22863883]; IFI16 (IntAct/BioGRID) [PMID 25665578]; IKBKE (IntAct) [PMID 17353931]; INSIG1 (BioGRID) [PMID 32322062]; INSIG2 (BioGRID) [PMID 32322062]; IPO13 (BioGRID) [PMID 35271311]; IPO4 (BioGRID) [PMID 35271311]; IPO5 (BioGRID) [PMID 35271311]; IPO7 (BioGRID) [PMID 35271311]; IPO8 (BioGRID) [PMID 35271311].
RANBP1 interacts with IPO9 (BioGRID) [PMID 35271311]; JUN (IntAct) [PMID 25609649]; KARS1 (BioGRID) [PMID 35831314]; KLF16 (IntAct/BioGRID) [PMID 35140242]; KPNA3 (BioGRID) [PMID 35271311]; KPNA4 (BioGRID) [PMID 35271311]; KPNB1 (IntAct/BioGRID/HPRD) [PMID 8909533, 9045717, 10037787, 10473610, 10779340, 20658144 and 3 more]; LACC1 (IntAct) [PMID 27478939]; LMNA (BioGRID) [PMID 35271311]; LMNB1 (BioGRID) [PMID 35271311]; LRRK2 (IntAct/BioGRID) [PMID 23075850, 31046837]; MAPT (IntAct) [PMID 35063084]; MCC (IntAct) [PMID 17353931]; MDM2 (BioGRID) [PMID 12393906]; MMGT1 (BioGRID) [PMID 27342126]; MOGS (BioGRID) [PMID 35271311]; MPG (IntAct/BioGRID) [PMID 17353931]; MRPL1 (BioGRID) [PMID 35271311]; MRPL10 (BioGRID) [PMID 35271311]; MRPL9 (BioGRID) [PMID 35271311]; MST1R (IntAct/BioGRID) [PMID 35384245]; MTDH (BioGRID) [PMID 35831314]; MTFR1 (BioGRID) [PMID 35271311]; MYC (BioGRID) [PMID 29467282, 35013218]; MYL6 (IntAct/BioGRID) [PMID 28514442].
RANBP1 interacts with NAA40 (BioGRID) [PMID 33916271]; NEK7 (IntAct/BioGRID) [PMID 32707033]; NINL (BioGRID) [PMID 26485645]; NR2C2 (BioGRID) [PMID 30463901]; NTRK1 (BioGRID) [PMID 25921289]; NUP107 (BioGRID) [PMID 35271311]; NUP133 (BioGRID) [PMID 35271311]; NUP153 (BioGRID) [PMID 35271311]; NUP155 (BioGRID) [PMID 35271311]; NUP160 (BioGRID) [PMID 35271311]; NUP205 (BioGRID) [PMID 35271311]; NUP210 (BioGRID) [PMID 35271311]; NUP214 (BioGRID) [PMID 35271311]; NUP35 (BioGRID) [PMID 35271311]; NUP37 (BioGRID) [PMID 35271311]; NUP42 (BioGRID) [PMID 35271311]; NUP43 (BioGRID) [PMID 35271311]; NUP50 (BioGRID) [PMID 26344197]; NUP54 (BioGRID) [PMID 35271311]; NUP58 (BioGRID) [PMID 35271311]; NUP62 (BioGRID) [PMID 35271311]; NUP85 (BioGRID) [PMID 35271311]; NUP88 (BioGRID) [PMID 35271311]; NUP93 (BioGRID) [PMID 35271311]; NUP98 (BioGRID) [PMID 35271311].
RANBP1 interacts with NUPR1 (IntAct/DIP/BioGRID) [PMID 16478804, 19650074]; NUSAP1 (BioGRID) [PMID 35271311]; OTUB1 (IntAct/BioGRID) [PMID 26752685]; P2RY6 (BioGRID) [PMID 30833792]; PBRM1 (BioGRID) [PMID 35271311]; PCNT (BioGRID) [PMID 35271311]; PDLIM1 (BioGRID) [PMID 33961781, 35271311]; PHOSPHO1 (IntAct/BioGRID) [PMID 28330616]; PLEKHA4 (BioGRID) [PMID 31091453]; PLS3 (BioGRID) [PMID 22863883]; PRKN (BioGRID) [PMID 35509820, 35987950]; PSMA6 (BioGRID) [PMID 35271311]; PYHIN1 (BioGRID) [PMID 25665578]; RAB1A (BioGRID) [PMID 26344197]; RAB2A (BioGRID) [PMID 35271311]; RAE1 (BioGRID) [PMID 35271311]; RAN (BIND/IntAct/BioGRID/HPRD) [PMID 7603572, 7882974, 7891706, 9111043, 9305944, 9315840 and 11 more]; RANBP2 (BioGRID) [PMID 35271311]; RANBP3L (BioGRID) [PMID 26344197]; RANGAP1 (BioGRID/HPRD) [PMID 16428860, 35271311]; RANGRF (BioGRID/HPRD) [PMID 10811801, 33961781]; RCC1 (IntAct/BioGRID/HPRD) [PMID 7616957, 22939629, 26186194, 28514442, 33961781, 35271311]; RECQL4 (BioGRID) [PMID 29229926]; RGPD3 (BioGRID) [PMID 35271311]; RIPK4 (IntAct/BioGRID) [PMID 32707033].
RANBP1 interacts with RMC1 (BioGRID) [PMID 22939629]; SCLY (BioGRID) [PMID 35271311]; SCPEP1 (BioGRID) [PMID 35831314]; SF3B2 (BioGRID) [PMID 35831314]; SLC16A11 (IntAct) [PMID 28666119]; SNCA (BioGRID) [PMID 36634849]; SOAT1 (IntAct/BioGRID) [PMID 29128334]; SUMO1 (BioGRID) [PMID 35271311]; SUMO3 (BioGRID) [PMID 35271311]; SWSAP1 (IntAct) [PMID 31665741]; TAGLN (IntAct) [PMID 32774160]; TARDBP (BioGRID) [PMID 26344197]; TGOLN2 (BioGRID) [PMID 35696571]; TIMP2 (IntAct) [PMID 17353931]; TIPARP (BioGRID) [PMID 35439318]; TNFRSF10D (IntAct) [PMID 17353931]; TNFSF13B (BioGRID) [PMID 30833792]; TNIK (IntAct) [PMID 17353931]; TNPO1 (BioGRID) [PMID 35271311]; TNPO2 (BioGRID) [PMID 35271311]; TOLLIP (BioGRID) [PMID 33545068]; TRAF6 (IntAct) [PMID 17353931]; TRIM14 (BioGRID) [PMID 29053956]; TRIM25 (BioGRID) [PMID 29117863]; TRIM67 (BioGRID) [PMID 36215168].
RANBP1 interacts with TUSC3 (BioGRID) [PMID 35271311]; UBE2I (BioGRID) [PMID 35271311]; UBE2M (BioGRID) [PMID 28581483]; UBR5 (BioGRID) [PMID 28689657]; UFL1 (BioGRID) [PMID 32807901]; VCAM1 (IntAct/BioGRID) [PMID 19738201, 22623428]; VCP (BioGRID) [PMID 35562734]; VHL (IntAct) [PMID 17353931]; XPO1 (BioGRID) [PMID 10601307, 10779340, 22833565, 26344197]; XPO7 (BioGRID) [PMID 35271311]; ZC3H18 (BioGRID) [PMID 29298432]; ZRANB1 (BioGRID) [PMID 35944360].
RANBP1 is in a complex with ENTPD1 (CORUM) [PMID 16478441]; KPNB1 (CORUM) [PMID 10037787]; RAN (CORUM) [PMID 10037787].